Organism: Homo sapiens
Source: miEAA, NPInter mature

microRNAs (3):
hsa-miR-106a-3p, hsa-miR-23a-3p, hsa-miR-23c

microRNA set: RP11-318A15.2
